# Macroalbuminuric diabetic nephropathy

Organism: Homo sapiens
Source: DisGeNET, all sources
Class: Disease or Syndrome

Score below 0.1, mostly text-mined (6):
- ALB (albumin)
- HPSE (heparanase)
- ADRB1 (adrenoceptor beta 1)
- CD68 (CD68 molecule)
- CYBA (cytochrome b-245 alpha chain)
- TLR4 (toll like receptor 4)

UMLS: C2919365
